Phenotype: increased cellular proline level
Species: Schizosaccharomyces pombe
Database: PomBase single-locus phenotype annotations
Description: A cell phenotype observed in the vegetative growth phase of the life cycle in which the amount of L-proline measured in a cell is higher than normal.
Identifier: FYPO:0005237
Synonyms: increased cellular L-proline level; increased cellular proline level during vegetative growth
Parent terms: is a increased level of substance in cell during vegetative growth
Child terms with annotated genes: increased vacuolar proline level (1)

Genes whose perturbation gives this phenotype (1):
- cwh43 (glycosylceramide biosynthesis protein): cwh43-G753R (amino_acid_mutation, Not assayed or wild type, Other) PMID:30072439

Further genes annotated to more specific terms (1):
avt3
